Set: ca4
Organism: Homo sapiens
Source: Harmonizome dataset GeneRIF Biological Term Annotations
Set type: biological term
Association: gene-biological term associations from literature-supported statements describing functions of genes
Measurement: association by literature curation
carbonic anhydrase IV. Carbonic anhydrases (CAs) are a large family of zinc metalloenzymes that catalyze the reversible hydration of carbon dioxide. They participate in a variety of biological processes, including respiration, calcification, acid-base balance, bone resorption, and the formation of aqueous humor, cerebrospinal fluid, saliva, and gastric acid. They show extensive diversity in tissue distribution and in their subcellular localization. This gene encodes a glycosylphosphatidyl-inositol-anchored membrane isozyme expressed on the luminal surfaces of pulmonary (and certain other) capillaries and proximal renal tubules. Its exact function is not known; however, it may have a role in inherited renal abnormalities of bicarbonate transport. [provided by RefSeq, Jul 2008] (NCBI Entrez Gene Database, 762)

Genes (2):
CA4 RTN4R
